congenital myopathy 25
Homo sapiens, GenCC gene-disease validity submissions

Identifier: MONDO:0975808

Genes (1):
- JPH1 (junctophilin 1): moderate (autosomal recessive, G2P) PMID:39209426; strong (autosomal recessive, PanelApp Australia) PMID:39209426
